Collagen degradation
Rattus norvegicus, Reactome, Enrichment Map gene sets

Identifier: 10185967
Note: members projected from human orthologs

Genes (27):
- Mmp20 (matrix metallopeptidase 20)
- Mmp14 (matrix metallopeptidase 14)
- Mmp13 (matrix metallopeptidase 13)
- Col19a1 (collagen type XIX alpha 1 chain)
- Col26a1 (collagen type XXVI alpha 1 chain)
- Furin (furin (paired basic amino acid cleaving enzyme))
- Mmp2 (matrix metallopeptidase 2)
- Tmprss6 (transmembrane serine protease 6)
- Col25a1 (collagen type XXV alpha 1 chain)
- Mmp7 (matrix metallopeptidase 7)
- Prss3 (serine protease 3)
- Col15a1 (collagen type XV alpha 1 chain)
- Mmp12 (matrix metallopeptidase 12)
- Mmp3 (matrix metallopeptidase 3)
- Mmp10 (matrix metallopeptidase 10)
- Col18a1 (collagen type XVIII alpha 1 chain)
- Phykpl (5-phosphohydroxy-L-lysine phospho-lyase)
- Cts7l2 (cathepsin 7 like 2)
- Mmp15 (matrix metallopeptidase 15)
- Ctsk (cathepsin K)
- Ctsb (cathepsin B)
- Mmp9 (matrix metallopeptidase 9)
- Ctsd (cathepsin D)
- Mmp1 (matrix metallopeptidase 1)
- Col13a1 (collagen type XIII alpha 1 chain)
- Mmp8 (matrix metallopeptidase 8)
- Try5 (trypsin 5)
